GO term: central tolerance induction to self antigen
Species: Mus musculus
Database: Gene Ontology annotations
Description: Tolerance induction in the central lymphoid organs directed at self antigens.
Identifier: GO:0002509
Parent terms: is a central tolerance induction; is a tolerance induction to self antigen
Aspect: biological process
Evidence codes: IBA biological aspect of ancestor; IEA electronic annotation; ISO sequence orthology; ISS sequence or structural similarity

Genes annotated directly (1):
- Aire (autoimmune regulator): involved in, ISS; IBA; IEA; ISO
